Organism: Drosophila melanogaster
Source: ChIP-Atlas target genes
Method: ChIP-seq peaks within 1 kb of the transcription start site, averaged over public experiments; at most 1,000 genes are listed

Genes ranked by mean peak score (53):
- ORY (Occludin-Related Y)
- CG43711 (uncharacterized protein)
- CG17698 (uncharacterized protein)
- Act79B (Actin 79B)
- Muc30E (Mucin 30E)
- Act5C (Actin 5C)
- CG32816 (uncharacterized protein)
- ash1 (absent, small, or homeotic discs 1)
- Taf6 (TBP-associated factor 6)
- bin3 (bicoid-interacting protein 3)
- Ttc7 (Tetratricopeptide repeat domain 7)
- CG11964 (uncharacterized protein)
- Rpt5 (Regulatory particle triple-A ATPase 5)
- RanBP3 (Ran binding protein 3)
- tun (tungus)
- RYBP (Ring and YY1 Binding Protein)
- gry (gryzun)
- CG32276 (uncharacterized protein)
- CG12320 (uncharacterized protein)
- lmgB (lemming B)
- lmgA (lemming A)
- CG17834 (uncharacterized protein)
- Vps16B (Vacuolar protein sorting 16B)
- Chd3 (Chd3)
- CG33062 (uncharacterized protein)
- CG11141 (uncharacterized protein)
- CG11127 (uncharacterized protein)
- Rif1 (Rap1 interacting factor 1)
- CPT2 (Carnitine palmitoyltransferase 2)
- beag (beag)
- Ada (Adenosine deaminase)
- p24-2 (p24-related-2)
- Unc-115b (Uncoordinated 115b)
- Rbpn-5 (Rabaptin-5)
- CG32939 (uncharacterized protein)
- CG18542 (uncharacterized protein)
- Grip91 (Gamma-tubulin ring protein 91)
- l(2)k09848 (lethal (2) k09848)
- CG7849 (uncharacterized protein)
- unc (uncoordinated)
- CG15445 (uncharacterized protein)
- woc (without children)
- CG14262 (uncharacterized protein)
- CG14260 (uncharacterized protein)
- Srrm234 (Serine-arginine repetitive matrix 2/3/4)
- CG7974 (uncharacterized protein)
- MBD-R2 (MBD-R2)
- Hsp110 (Heat shock protein 110)
- Vta1 (Vesicle trafficking 1)
- CG7970 (uncharacterized protein)
- Cnx99A (Calnexin 99A)
- MED15 (Mediator complex subunit 15)
- CG4297 (uncharacterized protein)

Factor: arm (armadillo)
